# NAD-dependent protein lysine deacetylase activity

Organism: Mus musculus
Source: Gene Ontology annotations
Aspect: molecular function
Evidence codes: EXP inferred from experiment; IDA direct assay; IEA electronic annotation; ISO sequence orthology; ISS sequence or structural similarity

Catalysis of the reaction: N(6)-acetyl-L-lysyl-[protein] + NAD+ + H2O = L-lysyl-[protein] + 2''-O-acetyl-ADP-D-ribose + nicotinamide. This reaction transfers an acetyl group from a protein to NAD, producing nicotinamide.

Genes annotated directly (7):
- Sirt2 (sirtuin 2): enables, EXP PMID:17521387; EXP PMID:17574768; EXP PMID:17681146; EXP PMID:21841822; 4 more
- Sirt6 (sirtuin 6): enables, EXP PMID:15795229; IDA (has input Foxo1) PMID:27457971; EXP PMID:29555651; EXP PMID:29599436; 7 more
- Sirt3 (sirtuin 3): enables, IDA PMID:16790548; EXP PMID:21858060; IDA PMID:26620563; IEA; 1 more
- Sirt5 (sirtuin 5): enables, IEA
- Sirt4 (sirtuin 4): enables, IDA PMID:23746352; IEA
- Sirt1 (sirtuin 1): enables, EXP PMID:11250901; IDA (has input Trp53; part of negative regulation of DNA damage response, signal transduction by p53 class mediator; part of negative regulation of transcription by RNA polymerase II) PMID:11672523; IDA PMID:15220471; IDA (has input Ppargc1a; part of positive regulation of gluconeogenesis) PMID:15716268; 6 more
- Sirt7 (sirtuin 7): enables, IDA PMID:25200183; IDA PMID:31075303; IEA; ISO

Identifier: GO:0034979
Synonyms: NAD(+)-dependent protein deacetylase
Parent terms: is a NAD-dependent protein lysine deacylase activity
Child terms with annotated genes: histone deacetylase activity, NAD-dependent (6); NAD-dependent protein lysine delactylase activity (2)
